Cushing syndrome due to macronodular adrenal hyperplasia
Homo sapiens, GenCC gene-disease validity submissions

Identifier: MONDO:0009049

Genes (1):
- ARMC5 (armadillo repeat containing 5): supportive (autosomal dominant, Orphanet) PMID:24283224
